microRNA set: Transcriptional activation of p53 responsive genes
Species: Homo sapiens
Database: miEAA, miRPathDB Reactome mature

microRNAs (51):
- hsa-miR-106a-5p
- hsa-miR-106b-5p
- hsa-miR-10b-5p
- hsa-miR-1233-5p
- hsa-miR-1237-5p
- hsa-miR-125a-5p
- hsa-miR-125b-5p
- hsa-miR-17-5p
- hsa-miR-185-5p
- hsa-miR-1908-5p
- hsa-miR-1909-3p
- hsa-miR-1972
- hsa-miR-20a-5p
- hsa-miR-28-5p
- hsa-miR-3180
- hsa-miR-3180-3p
- hsa-miR-3196
- hsa-miR-328-5p
- hsa-miR-3937
- hsa-miR-4306
- hsa-miR-4488
- hsa-miR-4531
- hsa-miR-4533
- hsa-miR-4644
- hsa-miR-4651
- hsa-miR-4682
- hsa-miR-4697-5p
- hsa-miR-4725-3p
- hsa-miR-505-5p
- hsa-miR-608
- hsa-miR-637
- hsa-miR-663a
- hsa-miR-6722-3p
- hsa-miR-6737-5p
- hsa-miR-6752-5p
- hsa-miR-6756-5p
- hsa-miR-6766-5p
- hsa-miR-6778-5p
- hsa-miR-6780b-5p
- hsa-miR-6787-5p
- hsa-miR-6795-5p
- hsa-miR-6803-5p
- hsa-miR-6805-5p
- hsa-miR-6812-5p
- hsa-miR-6816-5p
- hsa-miR-6819-5p
- hsa-miR-6842-5p
- hsa-miR-6885-5p
- hsa-miR-6887-5p
- hsa-miR-7109-5p
- hsa-miR-7110-5p
